Organism: Homo sapiens
Source: Probes & Drugs

Targets (5):
- CHRM1 (cholinergic receptor muscarinic 1): biochemical pActivity 5.66
- ACHE (acetylcholinesterase (Yt blood group)): biochemical pActivity 6.77; cellular pActivity 6.77
- CHRM2 (cholinergic receptor muscarinic 2): biochemical pActivity 6.39
- BCHE (butyrylcholinesterase): biochemical pActivity 4.93
- GPM3: biochemical pActivity 5.55

Compound: CAPROCTAMINE
